# MP_SMALL_CECUM

Organism: Mus musculus
Source: MSigDB 2026.2.Mm, Mammalian Phenotype Ontology

reduced size of the large sac at the ileum and large intestine junction

Members (5):
Nkx2-3, Kit, Slc4a4, Zfp398, Cftr

Exact source: MP:0009477
